Organism: Rattus norvegicus
Source: Rat Genome Database disease ontology annotations
Evidence codes: ISO sequence orthology

Genes annotated directly (1):
- Cat (catalase): ISO from OMIM; ISO from CTD PMID:11001624; ISO from ClinVar PMID:11197178

Disease: acatalasia
A peroxisomal disease characterized by loss of catalase activity in erythrocytes that has material basis in homozygous mutation in the CAT gene on chromosome 11p13.
Identifier: DOID:2582
Synonyms: acatalasemia; Acatalasemia Japanese Type; Acatalasemia Swiss Type; Catalase Deficiencies; Catalase Deficiency; CAT-RELATED CONDITION
Parent terms: is a peroxisomal disease
